positive regulation of reproductive process
Bos taurus, Gene Ontology annotations

Any process that activates or increases the frequency, rate or extent of reproductive process.

Identifier: GO:2000243
Parent terms: is a positive regulation of biological process; is a regulation of reproductive process
Regulates: positively regulates reproductive process
Child terms with annotated genes: positive regulation of meiotic cell cycle (14); positive regulation of ovulation (2); positive regulation of oocyte maturation (3); positive regulation of trophoblast cell migration (4); positive regulation of flagellated sperm motility (10); positive regulation of sperm capacitation (7); positive regulation of meiotic chromosome separation (1); positive regulation of fertilization (3); positive regulation of gonad development (6); positive regulation of male germ cell proliferation (1); positive regulation of acrosome reaction (5); positive regulation of acrosomal vesicle exocytosis (2); positive regulation of antral ovarian follicle growth (1)
Aspect: biological process
Evidence codes: IEA electronic annotation

Genes annotated directly (3):
- PRSS37 (serine protease 37): involved in, IEA
- PRSS58 (serine protease 58): involved in, IEA
- PRSS59 (serine protease 59): involved in, IEA

Further genes annotated to more specific terms (49):
- ELSPBP1 (epididymal sperm binding protein 1)
- TACR1 (tachykinin receptor 1)
- LOC100847317 (binder of sperm protein homolog 1)
- RNASE10 (ribonuclease A family member 10 (inactive))
- CSN1S1 (casein alpha s1)
- CDC25C (cell division cycle 25C)
- BSP1 (binder of sperm 1)
- LOC100299268 (seminal plasma protein A3)
- TMPRSS12 (transmembrane serine protease 12)
- AGO2 (argonaute RISC catalytic component 2)
- PRDM14 (PR/SET domain 14)
- TACR3 (tachykinin receptor 3)
- INHBA (inhibin subunit beta A)
- NPM2 (nucleophosmin/nucleoplasmin 2)
- GLRA1 (glycine receptor alpha 1)
- BSP5 (binder of sperm 5)
- ZP3 (zona pellucida glycoprotein 3)
- MEIOC (meiosis specific with coiled-coil domain)
- CCDC87 (coiled-coil domain containing 87)
- CITED2 (Cbp/p300 interacting transactivator with Glu/Asp rich carboxy-terminal domain 2)
- DEFB1 (beta-defensin 1)
- ACVR1B (activin A receptor type 1B)
- G3X834
- BSP3 (binder of sperm 3)
- LOC100126230 (JY-1)
- RBM46 (RNA binding motif protein 46)
- RAD51AP1 (RAD51 associated protein 1)
- ZFPM2 (zinc finger protein, FOG family member 2)
- A0AAA9SSU7
- BNC1 (basonuclin zinc finger protein 1)
- SYDE1 (synapse defective Rho GTPase homolog 1)
- SIRT2 (sirtuin 2)
- MAPK15 (mitogen-activated protein kinase 15)
- HYAL3 (hyaluronidase 3)
- CFAP69 (cilia and flagella associated protein 69)
- OOEP (oocyte expressed protein)
- PTGS2 (prostaglandin-endoperoxide synthase 2)
- TACR2 (tachykinin receptor 2)
- CDC25A (cell division cycle 25A)
- NR5A1 (nuclear receptor subfamily 5 group A member 1)
- OR4M1 (olfactory receptor family 4 subfamily M member 1)
- C1QBP (complement C1q binding protein)
- INHBB (inhibin subunit beta B)
- PRDM9 (PR domain containing 9)
- IRGC (immunity related GTPase cinema)
- SOX9 (SRY-box transcription factor 9)
- IQCF1 (IQ motif containing F1)
- DHX37 (DEAH-box helicase 37)
- CIB1 (calcium and integrin binding 1)
